Organism: Rattus norvegicus
Source: Gene Ontology annotations
Aspect: molecular function
Evidence codes: IBA biological aspect of ancestor; IEA electronic annotation; ISO sequence orthology; ISS sequence or structural similarity

Genes annotated directly (1):
- Cdk5rap1 (CDK5RAP1 mitochondrial tRNA methylthiotransferase): enables, IEA; ISS; IBA; ISO

GO term: tRNA-2-methylthio-N(6)-dimethylallyladenosine(37) synthase activity
Catalysis of the reaction: N(6)-dimethylallyladenosine(37) in tRNA + [sulfur carrier]-SH + AH2 + 2 S-adenosyl-L-methionine = 2-methylsulfanyl-N(6)-dimethylallyladenosine(37) in tRNA + [sulfur carrier]-H + 5'-deoxyadenosine + L-methionine + A + S-adenosyl-L-homocysteine + 2 H+.
Identifier: GO:0035597
Synonyms: i6A methylthiotransferase activity; N6-isopentenyladenosine methylthiotransferase activity; tRNA-2-methylthio-N(6)-dimethylallyladenosine synthase activity
Parent terms: is a methylthiotransferase activity; is a catalytic activity, acting on a tRNA
